Organism: Homo sapiens
Source: DisGeNET, all sources
Class: Disease or Syndrome

Score 0.1 to 0.3 (1):
- HLA-B (major histocompatibility complex, class I, B)

Score below 0.1, mostly text-mined (16):
HLA-A HSPG2 APOE C3 CHI3L1 HLA-C HLA-DRB1 IFNG MC2R NGF POMC PTGDS VIP ABCB6 HPGDS MICA

Disease: Hypersensitive syndrome
UMLS: C0543698
